Gene set: spermatozoon
Species: Homo sapiens
Database: Harmonizome dataset TISSUES Text-mining Tissue Protein Expression Evidence Scores
Description: A motile male gamete of an animal usually with rounded or elongate head and a long posterior flagellum. (BRENDA Tissue and Enzyme Source Ontology, BTO_0001277)
Set type: tissue
Association: protein-tissue associations from automated text-mining of biomedical literature
Measurement: association by text-mining

Genes (425):
ACR, ZP3, MSH6, CATSPER1, PRM2, PRM1, ZPBP, CATSPER2, SPAM1, AKAP3, CATSPER4, ZPBP2, DRC9, KCNU1, ADAM5, SYT6, WFDC10A, SPATA16, ZP2, DNAJB6, SPACA1, CBY2, AKAP4, MICAL2, RNF212,
TMEM225, DPY19L2, IZUMO1, ZP4, PLCZ1, SPACA4, CATSPER3, RIMBP3, GPX4, TXNDC2, PKNOX2, TEKT1, SPANXD, ALB, DRC5, KIFC1, TNP2, VCL, H2BC1, ADCY10, ZAN, LYPD4, MTBP, ODF1, CCDC39,
GPX1, ACP3, GPX5, PATE4, SOD2, ATP8B3, TUBA1A, SPATA6, SPESP1, SLC9C1, DNTT, H2BC18, H2BC26, H2BC9, H2BC5, GLIPR1L1, ATP10D, GOPC, H2BC7, H2BC4, ADAM20, GNL2, SPA17, CAT, HSPA9,
PATE2, ACTL7A, ADCY2, CALM3, CALM2, CALM1, SPEM1, POP5, IFI30, USP49, KRT83, DNAH8, HSPB9, SPAG6, ANXA5, CD46, YBX2, GLIPR2, GNL1, CYLC2, RAB3A, HERC4, DNAH9, TSPO, CD9,
VAPA, OAZ3, WDR20, H1-9P, OR1D2, TES, TEX11, OVGP1, AGPS, ZP1, SNORA29, SPANXA1, SPANXA2, ACRBP, KSR2, RPP30, TAC4, SPATA19, TUBD1, CD300E, HM13, CD52, SPAG9, NPR1, ADAM2,
HLA-DQA1, CCIN, TAGAP, DCXR, TBPL1, MGAM, MOSPD3, BEGAIN, PLA2G1B, SEMG1, CTCF, CEP135, GUCY2C, HOOK1, CIMAP1A, ACRV1, GNRH1, CCT8, IZUMO1R, CSN1S1, PSME4, G6PD, H4C2, H4C14, H4C3,
H4C12, H4C6, H4C4, H4C15, H4C11, H4C9, H4C1, H4C8, H4C5, H4C13, H4C16, H3-7, ATP10A, H3-3B, H3-3A, PFN3, NOX5, KCNA7, PARP2, NAPA, DAZ1, ADAM21, CDY1, WRNIP1, SPEF2,
SPIN1, HSPB3, TSSK2, COPS2, SLC2A8, RPL13A, DAZ2, DDX3Y, XPNPEP3, OR5AC2, TEX14, CENPB, RHOD, PHF8, OR1J2, LRP8, TRO, PSMA6, PDP2, AKAP11, ASTL, CREM, PPP1R7, CABYR, PPP1R2,
TSSK6, ASGR2, FGL1, SUV39H2, PACRG, ASGR1, ADGRG2, PDHA2, SSNA1, TAC3, SARNP, PARP9, SDCBP, DBI, AP1M1, GLB1, ACE, SSRP1, PLCB1, TROAP, CENPA, KALRN, SELENBP1, CD79A, ATE1,
ZNF77, CCT5, CHMP2A, BCL2L10, XPNPEP2, CFC1, STRA8, CETN1, PDHB, USP9Y, HSPB6, MED25, ALKBH1, SMR3B, DDAH1, PRDM9, SELENOS, MIF, CHDH, PAEP, KCNK5, ELP1, HSPA4, KDM4B, FETUB,
HSPE1, RBMY1A1, RAB11B, LMBRD1, PIP, PGR, KRT6B, ANXA1, SCN3A, ARSA, HVCN1, CPSF3, LDHC, ALMS1, OAZ2, HEXD, MAGI2, OR10A4, H2AC20, GAPDH, H2AC19, H2AC18, HBG1, NT5E, ADCY3,
CDY1B, BYSL, SAMD11, CD300LF, MYB, UBQLN1, AGL, PRKACA, STMN2, AQP7, TALDO1, LPAR5, B4GALT6, ADH1A, GSTM5, TRIM15, TRIM10, DNMT3A, FASLG, DACT1, MIRLET7E, FMR1, CDSN, SYPL1, DNAI1,
EPPIN, CCNI, AK1, MBOAT2, NPC2, AGAP2, H2AC7, H2AC14, BASP1, H2AC12, H2AJ, PIKFYVE, MACROH2A2, HSPB2, ZBTB48, PGK2, DPPA3, H2AC17, H2AB2, H2AB1, H2AZ2, H2AC11, KLK11, ESR1, PPARGC1B,
TDP1, H2AC8, SORD, H2AC4, SRPK1, ALPG, TRIM26, ALPL, ALPP, MIRLET7D, DHRS2, TRIP12, CLCN3, BNC1, DNMT1, MACROH2A1, CD55, DLAT, HK1, RANBP1, DECR1, AKAP5, FSHR, SMCP, PTMS,
ANOS1, CLNS1A, SAA2, PPP1CC, PRKN, SPAG7, CASP3, PGK1, TPP2, BRD2, AR, MAN1A1, NASP, DNM2, BRDT, PRSS21, ISYNA1, H2AX, PIWIL1, FADS1, POLD1, MYO5A, RAB43, CENPS, ARHGDIA,
INHA, PEG3, RBBP4, CNR1, LEMD3, SYCP3, HLA-F, HCG4P11, LDHA, SPAG11A, PGRMC2, MIR15B, EEF1A1P6, SHMT1, MLPH, MME, TNP1, TACR3, SPRR1B, ACHE, KRT6A, MLN, CFTR, ABCA2, SNRPN,
TBCE, MMEL1, NPAS4, PIAS2, FABP9, CTNNA2, ATP8B1, GFER, GSX2, DNAH5, SPAG11B, FN1, HSPD1, PRSS3, MYBL1, PREP, AKR1B1, PHB1, PER1, DVL3, VDAC2, SRY, GSR, ST13, WIPF2
